Organism: Homo sapiens
Source: ChEA3 tissue library, breast
Content: genes co-expressed with the factor in samples of this tissue

Co-expressed genes (300):
DUX4L9, RP11-466F5.3, GS1-115G20.2, AC055733.1, RP11-758G22.2, RPL32P34, RP3-419C19.2, RP11-15D14.2, PGAM3P, NXPE2P1, PHKBP2, RP11-511B23.4, SETP7, RP11-123J14.1, HMGB1P46, GAPDHP24, RP11-536C10.21, CTC-498M16.3, RP11-529G21.3, RP4-590F24.1, CCT4P1, RPL36P19, OR5B17, RP11-215A21.2, RPS15AP27,
RPL36AP55, RP11-252O18.3, TBX21, AC009506.2, SMARCE1P6, RP5-1166A24.1, SCGB1D1, RPS27P14, HNRNPA3P14, MESTP1, CTD-3105H18.16, CT45A7, RPL31P12, BMS1P9, RP11-46B11.2, AC073410.1, RP11-486O13.3, CH507-42P11.1, OR7E16P, PCDHA14, OR7E31P, RPS27AP2, TMEM252, EIF4EBP1P1, PPP1R14BP2,
EBAG9P1, GTF2IP9, RP11-486G15.1, ZNF735, ZNF839P1, AC005822.1, FOXR2, GFI1, CSNK1A1L, MTCYBP23, RP11-111H13.1, RP11-757F18.3, AGAP14P, COX4I1P2, AC005307.3, AC012065.5, AC138517.4, RP11-351I21.7, RP11-321A17.3, ADCK1, FBXW11P1, GOLGA8O, RPL3P7, BP-2171C21.6, C3orf80,
AC133551.1, GAPDHP76, OR8B6P, RP11-136H13.2, RP1-168P16.3, HERC3, RPSAP4, GUCA1B, TMEM221, RP11-747H12.5, OFD1P15Y, RPSAP18, MKRN9P, RP11-404O13.4, RPSAP43, RPSAP42, RP3-423B22.5, PIGHP1, PZP2P, RP11-120B7.1, MYL6P4, ZNF807P, RPL17P2, RP4-635A23.3, RP11-435F17.3,
EIF4EP4, AP004290.1, SFT2D3, NCAPH2, RP11-24C14.1, CTC-250P20.2, RP1-13D10.3, ZNF816-ZNF321P, ANGPT4, F11R, RPL21P11, RP11-574F21.3, KRT18P21, FOXD4L6, RP11-293F5.8, OR8B7P, RP11-77K12.1, RP11-290D2.5, TPT1P7, AC037459.4, THEM7P, PHF5AP1, H2AP, RPS3AP6, RPSAP19,
HNRNPA1P34, VN1R46P, IGHV3-38, RPL17P44, RP11-226L15.1, RP11-690I21.3, ELMO2, KRT18P5, CHIAP2, RP4-725G10.3, RP11-1217F2.22, KRT8P15, TMX2-CTNND1, CXorf65, KRT18P48, RP11-255H23.2, EIF3LP2, RP3-399J4.4, RP11-97C18.1, RPL23AP71, RPSAP74, PIWIL4, PNMA3, SUGT1P1, RP11-635N19.2,
RP13-235E23.1, MOV10L1, RD3, CTA-313A17.3, PKD1L1, SEMA6D, RPSAP21, MAPK10, KLRG1, HSPA8P11, IL6STP1, TAS2R62P, RP11-481E4.1, VENTXP4, AC064836.3, RP11-1029M24.1, CAMK4, SYT11, RP11-184C23.4, RP11-468N14.5, CHEK2P5, MED28P5, KRTAP2-5P, RP11-266I3.8, REXO1L4P,
ZNF610, CTD-2299E8.1, RP1-281E18.1, RPS21P8, OR9S24P, GU182357.6, SETD6P1, FAM90A7, RP11-136C24.3, IGLV7-35, RPS27P12, RP11-170L3.5, AC009237.5, IGKV2D-23, NPS, RP1-317E23.6, RPP40P1, OR4A5, RP11-502M1.1, RP5-945F2.1, RP11-399L7.3, CTD-2302A16.2, FAM90A21P, TUBB4BP4, PYDC2,
RP11-776A13.4, YR211F11.2, MAP1LC3P, RPS5P7, RP11-457M11.6, RP11-96J19.1, RP11-388G3.1, RP11-32P22.1, RP4-633H17.2, RP11-72M10.7, RP11-1053O12.1, OR51M1, RP11-738O11.13, RP11-1217F2.19, RP11-397G5.2, ZNF479, CCNYL3, RP11-210H10__A.1, RP11-325L12.5, SMARCE1P4, RP11-324J13.1, POTEA, IGHV1-12, NRG3, AC152010.1,
RP11-956J14.2, IGKV1D-22, MKNK2P1, PABPC1P12, MESTP2, IGHV1OR16-3, GJA9, RP11-216P16.7, B3GNT2P1, OR8U3, NCAPD2P1, GPR156, PP2D1, RP11-472G23.3, IGKV2-23, PCDH8P1, RP11-618P13.1, CPLX3, EFHB, DDX59, GLULP3, RPL36AP35, IL2RG, CTSLP1, SPA17P1,
OSBPL9P1, EFCAB8, CFL1P2, KB-288A10.17, RP11-113C12.2, OR12D3, OR3D1P, OR51G1, PABPC1P13, HMGN2P39, KRTAP13-4, CTD-2553L13.7, ENPP7P14, RNF5P1, RP11-754I20.1, AC006987.5, RPS26P35, CYP46A4P, RP11-956A19.1, RP11-635O16.1, RP11-293G6__B.8, PLA2G12AP1, RP11-697H10.1, AC007163.1, RP5-875O13.6,
BNIP3P36, HNRNPA1P21, CDH22, RP11-466F5.4, BOD1L2, SNHG28, GFRA2, HOXA13, TAAR9, SDCBPP3, DTX2P1, PPIAP15, RPSAP23, AC007312.3, TPT1P9, GALNT13, RP4-591B8.3, HSPE1P19, RP11-56P9.5, RP1-241P17.7, HMGN1P24, RP11-365H23.1, RP11-361A21.3, AL590762.11, MEMO1P4

Transcription factor: ZNF679 (zinc finger protein 679)
